Gene set: chitin binding
Species: Homo sapiens
Database: Harmonizome dataset GO Molecular Function Annotations 2015
Description: Interacting selectively and non-covalently with chitin, a linear polysaccharide consisting of beta-(1->4)-linked N-acetyl-D-glucosamine residues. (Gene Ontology, GO_0008061)
Link: http://amigo.geneontology.org/amigo/term/GO:0008061
Set type: molecular function

Genes (8):
CTBS, CHIA, CHID1, CHI3L1, OVGP1, CHI3L2, FIBCD1, CHIT1
